Organism: Macaca mulatta
Source: Gene Ontology annotations
Aspect: cellular component
Evidence codes: IBA biological aspect of ancestor; IEA electronic annotation

Genes annotated directly (3):
- COL5A1: part of, IBA; IEA
- COL5A2: part of, IBA; IEA
- COL5A3: part of, IEA

GO term: collagen type V trimer
A collagen heterotrimer containing type V alpha chains; [alpha1(V)]2alpha2(V) and alpha1(V)alpha2(V)alpha3(V) trimers have been observed; type V collagen triple helices associate to form fibrils.
Identifier: GO:0005588
Parent terms: is a fibrillar collagen trimer
